Disease: neurodevelopmental disorder with microcephaly, absent speech, and hypotonia
Species: Caenorhabditis elegans
Database: Alliance of Genome Resources disease annotations
Description: An autosomal recessive intellectual developmental disorder that is characterized by global developmental delay, hypotonia with virtually no motor skill acquisition, and profoundly impaired intellectual development with absent speech and that has material basis in homozygous or compound heterozygous mutation in the FLVCR1 gene on chromosome 1q32.
Identifier: DOID:0051030
Synonyms: NEDMISH
Parent terms: is a autosomal recessive intellectual developmental disorder; is a microcephaly; is a Muscle Hypotonia; is a speech disorder
Evidence codes: IEA electronic annotation

Associated genes (1):
- C09D4.1 (putative MFS-type transporter C09D4.1): implicated via orthology, IEA based on FLVCR1 (Hsa)
